SEMA3B-AS1
Homo sapiens, Enrichr library lncHUB lncRNA Co-Expression

Set type: genes whose expression correlates most with the named gene across public RNA-seq samples
Resource: https://amp.pharm.mssm.edu/lnchub/

Genes (100):
- SLC43A2 (solute carrier family 43 member 2)
- ACAT1 (acetyl-CoA acetyltransferase 1)
- TMEM129 (transmembrane protein 129, E3 ubiquitin ligase)
- DGLUCY (D-glutamate cyclase)
- DNAJC30 (DnaJ heat shock protein family (Hsp40) member C30)
- KLHL3 (kelch like family member 3)
- BAG1 (BAG cochaperone 1)
- ATPAF1 (ATP synthase mitochondrial F1 complex assembly factor 1)
- DMRT2 (doublesex and mab-3 related transcription factor 2)
- NICN1 (nicolin 1, tubulin polyglutamylase complex subunit)
- TANGO2 (transport and golgi organization 2 homolog)
- NDUFA7 (NADH:ubiquinone oxidoreductase subunit A7)
- ATP6V0D2 (ATPase H+ transporting V0 subunit d2)
- EIF4EBP3 (eukaryotic translation initiation factor 4E binding protein 3)
- MRPL34 (mitochondrial ribosomal protein L34)
- ATP6V1A (ATPase H+ transporting V1 subunit A)
- ODAD3 (outer dynein arm docking complex subunit 3)
- FOXI1 (forkhead box I1)
- ACSS3 (acyl-CoA synthetase short chain family member 3)
- UQCR11 (ubiquinol-cytochrome c reductase, complex III subunit XI)
- KLK15 (kallikrein related peptidase 15)
- ARIH2OS (ARIH2 opposite strand lncRNA)
- TMEM219 (transmembrane protein 219)
- HAGHL (hydroxyacylglutathione hydrolase like)
- TMEM38A (transmembrane protein 38A)
- SLC39A13 (solute carrier family 39 member 13)
- NDUFA5 (NADH:ubiquinone oxidoreductase subunit A5)
- FBXL9P (F-box and leucine rich repeat protein 9, pseudogene)
- BSND (barttin CLCNK type accessory subunit beta)
- SLC25A4 (solute carrier family 25 member 4)
- SYT17 (synaptotagmin 17)
- TBC1D14 (TBC1 domain family member 14)
- GABARAPL1 (GABA type A receptor associated protein like 1)
- NDUFB2 (NADH:ubiquinone oxidoreductase subunit B2)
- MICOS13 (mitochondrial contact site and cristae organizing system subunit 13)
- KLHDC9 (kelch domain containing 9)
- RTP2 (receptor transporter protein 2)
- SEMA3B (semaphorin 3B)
- RAP1GAP (RAP1 GTPase activating protein)
- CHCHD10 (coiled-coil-helix-coiled-coil-helix domain containing 10)
- ATP6V0C (ATPase H+ transporting V0 subunit c)
- ATP6V0B (ATPase H+ transporting V0 subunit b)
- ANO10 (anoctamin 10)
- NUPR2 (nuclear protein 2, transcriptional regulator)
- COX7C (cytochrome c oxidase subunit 7C)
- SUMF1 (sulfatase modifying factor 1)
- FXYD6-FXYD2 (FXYD6-FXYD2 readthrough)
- ME3 (malic enzyme 3)
- CLNK (cytokine dependent hematopoietic cell linker)
- CLCNKA (chloride voltage-gated channel Ka)
- PRKAG2 (protein kinase AMP-activated non-catalytic subunit gamma 2)
- ECI1 (enoyl-CoA delta isomerase 1)
- GALNT17 (polypeptide N-acetylgalactosaminyltransferase 17)
- SMIM11B
- SMIM5 (small integral membrane protein 5)
- TUSC2 (tumor suppressor 2, mitochondrial calcium regulator)
- ALKBH7 (alkB homolog 7, RNA demethylase)
- TMEM61 (transmembrane protein 61)
- PNPLA4 (patatin like domain 4, phospholipase and triacylglycerol lipase)
- DUSP15 (dual specificity phosphatase 15)
- PTGER3 (prostaglandin E receptor 3)
- AUH (AU RNA binding methylglutaconyl-CoA hydratase)
- MCRIP2 (MAPK regulated corepressor interacting protein 2)
- TRIM50 (tripartite motif containing 50)
- INSYN1 (inhibitory synaptic factor 1)
- DEFB1 (defensin beta 1)
- CLDN8 (claudin 8)
- TMEM8B (transmembrane protein 8B)
- TEX264 (testis expressed 264, ER-phagy receptor)
- NDUFB10 (NADH:ubiquinone oxidoreductase subunit B10)
- SMIM11 (small integral membrane protein 11)
- OGDHL (oxoglutarate dehydrogenase L)
- NUDT16L1 (nudix hydrolase 16 like 1)
- MINDY1 (MINDY lysine 48 deubiquitinase 1)
- ATP6V1G3 (ATPase H+ transporting V1 subunit G3)
- HINT2 (histidine triad nucleotide binding protein 2)
- HIGD1A (HIG1 hypoxia inducible domain family member 1A)
- NDUFA6 (NADH:ubiquinone oxidoreductase subunit A6)
- PACRG (parkin coregulated)
- PIGQ (phosphatidylinositol glycan anchor biosynthesis class Q)
- HDDC3 (HD domain containing 3)
- ATP6V0A4 (ATPase H+ transporting V0 subunit a4)
- COXFA4 (cytochrome c oxidase associated subunit FA4)
- ATP6V1B1 (ATPase H+ transporting V1 subunit B1)
- SLC4A1 (solute carrier family 4 member 1 (Diego blood group))
- PVALB (parvalbumin)
- CLCNKB (chloride voltage-gated channel Kb)
- HDAC11 (histone deacetylase 11)
- AMFR (autocrine motility factor receptor)
- EMC3 (ER membrane protein complex subunit 3)
- PTGR2 (prostaglandin reductase 2)
- NDUFB1 (NADH:ubiquinone oxidoreductase subunit B1)
- TCTA (T cell leukemia translocation altered)
- HSD11B2 (hydroxysteroid 11-beta dehydrogenase 2)
- TMEM42 (transmembrane protein 42)
- CYB5D2 (cytochrome b5 domain containing 2)
- TMEM213 (transmembrane protein 213)
- KATNAL2 (katanin catalytic subunit A1 like 2)
- NDUFAF3 (NADH:ubiquinone oxidoreductase complex assembly factor 3)
- C3orf18 (chromosome 3 open reading frame 18)
